GO term: inhibin-betaglycan-ActRII complex
Species: Homo sapiens
Database: Gene Ontology annotations
Description: A protein complex that consists of inhibin, type III transforming growth factor beta receptor (also known as betaglycan), and the type II activin receptor ActRII. The complex is thought to negatively regulate the activity of activin B.
Identifier: GO:0034673
Parent terms: is a plasma membrane protein complex
Aspect: cellular component
Evidence codes: IDA direct assay

Genes annotated directly (3):
- ACVR2A (activin A receptor type 2A): part of, IDA PMID:10746731
- INHA (inhibin subunit alpha): part of, IDA PMID:10746731
- TGFBR3 (transforming growth factor beta receptor 3): part of, IDA PMID:10746731
